Organism: Rattus norvegicus
Source: Reactome, Enrichment Map gene sets
Note: members projected from human orthologs

Genes (339):
Aaas Actr1a Adrm1 Ahctf1 Akap9 Alms1 Anapc1 Anapc10 Anapc15 Anapc16 Anapc2 Anapc4 Anapc5 Anapc7 Ankle2 Arpp19 Aurkb B9d2 Banf1 Birc5 Blzf1 Bub1 Bub1b Cc2d1b Ccnb1
Ccnb2 Ccnb2-ps2 Ccp110 Cdc16 Cdc20 Cdc23 Cdc26 Cdc27 Cdca5 Cdca8 Cdk1 Cdk5rap2 Cenpa Cenpc Cenpe Cenpf Cenph Cenpi Cenpk Cenpl Cenpm Cenpn Cenpo Cenpp Cenpq
Cenpt Cenpu Cep131 Cep135 Cep152 Cep164 Cep192 Cep250 Cep290 Cep41 Cep43 Cep57 Cep63 Cep70 Cep72 Cep76 Cep78 Cetn2 Chmp2a Chmp2b Chmp3 Chmp4b Chmp4c Chmp6 Chmp7
Ckap5 Clasp1 Clasp2 Clip1 Cnep1r1 Cpap Csnk1d Csnk1e Csnk2a1 Csnk2a2 Csnk2b Ctdnep1 Dctn1 Dctn2 Dctn3l1 Dsn1 Dync1h1 Dync1i1 Dync1i2 Dync1li1 Dync1li2 Dynll1 Dynll2 Emd Eml4
ENSRNOG00000062927 ENSRNOG00000066901 Ercc6l Espl1 Fbxo5 Firrm Golga2 Gorasp1 Gorasp2 H2ab2 H2ac10 H2ac18 H2ac4 H2aj H2ax H2az2 H2bc1 H2bc12 H2bc27 H4c1 Haus1 Haus4 Haus5 Haus6 Haus7
Haus8 Hdac8 Hist1h2bc Hist1h2bo Hist1h2bq Hsp90aa1 Incenp Ist1 Itgb3bp Kif18a Kif20a Kif23 Kif2a Kif2b Kif2c Kmt5a Knl1 Kntc1 Kpnb1 Lbr Lmna Lmnb1 Lpin1 Lpin2 Lpin3
Mad1l1 Mad2l1 Mapk1 Mapk3 Mapre1 Mastl Mau2 Mcph1 Mis12 Mzt1 Mzt2 Ncapd2 Ncapd3 Ncapg Ncapg2 Ncaph Ncaph2 Ndc1 Ndc80 Nde1 Ndel1 Nedd1 Nek2l1 Nek9 Ninl
Nipbl Nme7 Nsl1 Nudc Nuf2 Numa1 Nup107 Nup133 Nup153 Nup155 Nup160 Nup188 Nup205 Nup210 Nup214 Nup35 Nup37 Nup42 Nup43 Nup50 Nup54 Nup58 Nup62 Nup85 Nup88
Nup93 Nup98 Odf2 Ofd1 Pafah1b1 Pcm1 Pcnt Pds5a Pds5b Phf8 Plk1 Plk4 Pmf1 Pom121 Ppp1cc Ppp2ca Ppp2cb Ppp2r1a Ppp2r1b Ppp2r2a Ppp2r5a Ppp2r5b Ppp2r5c Ppp2r5d Ppp2r5e
Prkaca Prkar2b Prkca Prkcb Psma1 Psma2 Psma3 Psma4 Psma5 Psma6 Psma7 Psmb1 Psmb2 Psmb3 Psmb4 Psmb5 Psmb6 Psmb6l1 Psmb7 Psmc1 Psmc2 Psmc3 Psmc4 Psmc5 Psmc6
Psmd1 Psmd11 Psmd12 Psmd13 Psmd14 Psmd2 Psmd3 Psmd6 Psmd7 Psmd8 Pttg1 Rab1a Rab1b Rab2a Rad21 Rae1 Ran Ranbp2 Rangap1 Rb1 Rbm39 Rcc1 Rcc2 Rps27 Rps27a
Sdccag8 Sec13 Set Sfi1 Sgo1 Sgo2 Sirt2 Ska1 Ska2 Ska2l1 Smc1a Smc2 Smc3 Smc4 Spast Spc24 Spc25 Spdl1 Ssna1 Stag1 Stag2 Sumo1 Taok1 Tpr Tuba1a
Tuba1b Tuba1c Tuba3b Tuba4a Tuba8 Tubal3 Tubb1 Tubb2a Tubb2b Tubb3 Tubb4a Tubb4b Tubb5 Tubb6 Tubg1 Tubg2 Tubgcp2 Tubgcp3 Tubgcp4 Tubgcp5 Tubgcp6 Ubb Ubbl1 Ubc Ube2c
Ube2d1 Ube2e1 Ube2i Ube2s Vps4a Vrk1 Vrk2 Wapl Xpo1 Ywhae Ywhag Zw10 Zwilch Zwint

Pathway: M Phase
Identifier: 10184423
